Organism: Pseudomonas aeruginosa PAO1
Source: Gene Ontology annotations
Aspect: molecular function
Evidence codes: IDA direct assay; IEA electronic annotation

Genes annotated directly (1):
- PA1252: enables, IDA PMID:24649405; IEA

GO term: delta1-piperideine-2-carboxylate reductase activity
Catalysis of the reaction: NADP+ + L-pipecolate = NADPH + delta1-piperideine-2-carboxylate.
Identifier: GO:0047125
Synonyms: D1-piperideine-2-carboxylate reductase activity; delta 1-piperideine-2-carboxylate reductase activity
Parent terms: is a oxidoreductase activity, acting on the CH-NH group of donors, NAD or NADP as acceptor
